Gene class: Plasma proteins
Species: Homo sapiens
Database: Human Protein Atlas

Genes (3750):
RPL4, KLHL9, MMRN2, CSF3, CPNE3, KLK6, YWHAZ, APOB, KMT2C, PRKG1, PCYT2, PDAP1, RPL10, CABIN1, CALB2, ATP12A, KRR1, FLNA, KRT31, TPR, POLE, CPQ, SGO2, ATP13A1, SEMA7A,
ACO1, CADM1, TUSC3, IFNA13, SERPINA5, PRKAG2, FGFR2, ADAMTS12, PKP1, IL12B, PKD1L1, HSPE1, TAF5, CHL1, FCGR3A, GDF5, NELFA, AKR1C3, RASAL2, USP36, CKB, KDM5C, DELE1, SPP2, IRX1,
TXNRD2, AP3B1, ZNFX1, PCDHGC3, RALY, GPS1, CST1, FLOT2, CPT1A, DICER1, MLX, CCDC33, DEFA1B, USP46, FASLG, ITPR3, HOXC12, UBR1, GARRE1, CLIP1, SUPT6H, LPIN1, CLIC1, AQP3, SAA4,
ZNF300, SH3BGRL, KIF22, HSPA2, WDR12, SIGLEC11, PSIP1, ACADSB, STX7, TFAP2B, NMI, KNL1, FAM13A, DDI2, GAMT, BPGM, SST, SH3BP2, CSRP1, PCYOX1, SPTBN1, ZNF638, CNTF, APRT, PFN2,
MASP2, PTPN14, STK25, IL10, GPR83, CADPS, FBH1, BMPER, SCIN, IFIT3, KDM5D, BACH1, FLNB, HEG1, NES, NLN, TXN, AGA, SND1, ZBED4, ETF1, TIE1, DNAJB4, CALCA, KIF15,
SEPTIN9, KRT14, CCM2L, CTSS, ARPC2, RPL9, MFNG, HMOX2, KCNAB2, NT5C3A, CALR, ALKBH1, AOX1, PGLYRP2, TDRD1, ELAVL1, SLC25A5, AP1M1, DDX47, KRT19, MTMR9, CRH, USP13, GYS1, RASA1,
HPX, EIF5A, BCL2L13, SELENOP, XAB2, TNFAIP3, BTK, PKP2, EIF4G2, KRT75, JAKMIP2, STAT1, PAM, RASA3, WDTC1, TNN, MT2A, KLK3, AKAP12, HADHA, SPTLC1, FSCN1, DYNLL1, CFD, ABCB4,
CCL2, UBE2G1, TAT, SERPINB10, ARHGEF2, NT5C2, EGFR, ADRA1B, CRYZ, DKC1, FBN1, MMP9, BRS3, MYDGF, C2, SDHB, HOXC11, PDE6A, CHGB, CYP21A2, COL18A1, NEMF, COL6A3, PCBP3, IDH3G,
PLEKHA5, CDA, MB, GTSE1, UFM1, PSMA5, H2AC25, MCRS1, MAN2B2, CASP5, FGD1, APCS, ABI3BP, SPEN, PFDN4, DCD, GATM, MELTF, GLO1, TTF2, RAB20, NCOR1, LPA, CDK7, ELK3,
SAFB2, UBA7, ECM2, CD55, GARS1, SRRM2, CAMSAP3, DAG1, GPT, RAB32, SCFD2, COMT, BST2, PSMD11, MAGED2, MAN1A1, SYT6, EPPK1, TK1, PDIA3, PGAM2, HNRNPUL1, SDC1, RPL32, CYP4F11,
CXCL2, GRIN2C, PLVAP, CSF1, WDR44, ACP1, CEP152, MAN2B1, RPS3A, VDAC1, PSAT1, PCNA, MOV10, OVGP1, DDX5, PTPRR, TNPO1, IL6R, VCP, ADGRF5, IRAK4, ZNF205, FLACC1, RSU1, PFN1,
HYOU1, CYP17A1, CRISP3, POLB, CAMK2A, LGALS3BP, CX3CR1, APLP1, DENND1A, ACTR1B, PRKDC, TRMT1, GRIK3, COL1A2, RPS21, PKD2L1, HAAO, NME3, HMGCS1, PTPRM, DNAH9, ERCC3, ACE, KRTDAP, PELI3,
GCN1, BPIFA1, CTNNA1, FLII, SYNPO2L, SRP72, CPM, PACS1, OR2Y1, TAGLN, CAMK1, U2AF1, GNPTG, TCERG1, APOH, SNX9, CHEK2, FBXL7, EIF1, CST3, AHNAK, NAGLU, SRSF3, MAGEE1, PARVA,
SIAH1, COX5A, PSMB6, PLSCR4, CFHR4, NOTCH2, VASN, SERHL2, HCN1, PSMA4, RPL30, NOS2, CSMD1, HDAC2, THOP1, H2AJ, GATA3, XRCC5, ADAMDEC1, EVL, RNF14, SF3A1, GTF2I, SLC12A3, KIF4B,
ELP1, PFKP, DEFA5, CAPZB, ACTN4, NET1, USF1, GALR2, MAP2K7, FNDC3A, RGN, HRAS, ALPL, HBE1, GSTO1, PROCR, PPIH, ANK3, ADH4, GMPS, NOP58, CFL1, CDK9, GUCY1B1, CUL9,
RPL23, ARF5, CCDC88C, C1QBP, LGR6, HPR, OR4C16, DOK1, PRKCSH, QPRT, MYH13, DEFA6, S100A1, THY1, GTF2E1, RFC5, PITRM1, NONO, ADAMTS1, SELENBP1, KIF17, DCP1A, PGAM1, LAMP1, HAUS7,
ACBD3, PARD3, SNCA, FST, PFKL, KCTD12, RASAL1, ZNF502, PPL, BCAR1, F3, PDCD11, PCSK9, AFP, MYLK, QARS1, ASS1, EGLN2, SLC38A10, TULP4, TPM3, WRNIP1, PYGL, SLC25A18, ZAR1,
MRPS34, MRPS9, PRDX3, BIRC6, TNK2, NUCB1, QDPR, CELF1, EHD1, SH3BGRL2, CRABP1, ATM, RAB27B, NAP1L4, CACNA1F, CR1, VCAN, KRT6B, ULK1, NR2C2, TP53, CEP104, MACROH2A1, STK3, MICALL1,
CEACAM8, ZNF213, RNH1, CHIT1, HINT1, LYZ, PACSIN1, CDH5, CASR, VPS29, HMGCR, CD48, LARP1, CYP2A6, TCP1, PARP9, TRAPPC10, STRAP, CST5, MIA3, MCL1, COL11A1, KDM3B, EPAS1, ALAS1,
NUP214, KRT2, CLSTN3, SELL, JUNB, MGAM, IL21, LCN2, H1-10, IL1R2, ITPR1, SH2D1A, EDEM1, FRMD4B, ACAP2, HSD17B10, ETFB, CTTN, PLIN2, ZSCAN10, AXIN1, BRIX1, NR2C1, CALU, CCL21,
SMARCE1, PPP1R3A, IL12A, PEX1, THOC2, HNRNPA0, ABCA4, GZMB, PIM3, CLCN5, AHSP, EXOSC1, ERN1, USP32, NCOR2, PLCG1, SERPINA10, MFN1, BCL3, SETDB2, AR, FGFR4, TTLL12, FGL1, HS3ST5,
NAALADL1, PF4V1, PANK2, ATP2B1, STAT5A, TG, KNG1, ALAD, PBX2, HM13, CHAD, ZNF410, ZBTB40, ELOA, HSPA4, HMGCL, POLK, GRK2, BANF1, SMARCA4, DDX3X, CAT, MTREX, USP26, MLPH,
DHX9, PIK3R1, KRT85, TPI1, CD82, MMP14, ERBB4, HSPA6, KLK14, CD93, TPP1, TNFAIP6, MAGI1, FZD1, WIZ, CORO1B, SUCLA2, DSCAM, CD9, KRT77, C14orf39, SERPINA1, SHROOM2, MSLN, MSH3,
EFEMP1, LMO7, PEAR1, YTHDC1, HP, LY6H, SLC7A11, RPLP1, ADGRL4, KLK2, CD5L, TBX6, PSMD6, PI4KA, PDK1, ADAM8, TAGLN3, ATP2B2, RAD50, FANCC, BTD, PHF1, INS, G6PD, ZFHX2,
RBM6, NLRC3, CCN5, CACNA1B, CACNA1A, RALGAPB, PBK, SOD3, SNRPA, DHX29, KRT6A, TTC4, IRX4, CP, C4BPA, PDHX, PRICKLE2, GDI2, ECHS1, NR1I2, NUCLEOLIN, KCNH2, ATXN7L1, PPM1F, XDH,
ADAMTS14, IL6, SCRT1, SMARCB1, APC, SRPRA, RGS20, NUCKS1, ABRACL, TRA2B, ABHD16B, CYTH2, YTHDF2, CDK8, LRRC3, PTPN3, RIMS1, TNFSF13B, TUBB6, CATSPER2, CDC6, UNC5B, CDK5RAP3, SVIL, EIF4H,
NAPSA, PRPF3, RIOK2, KRT25, PKP4, PCBP1, USP5, SHANK2, CPE, ADA, CBX3, GLCE, RPS6KA1, PECAM1, PSMB10, SEC23A, DLD, AKR7A2, TEC, KIF1C, XIRP2, MLH3, VCPIP1, FHOD1, EXOSC2,
UBE4B, ABCC1, UGT1A1, MMP8, NUF2, QSOX1, HIVEP2, MYBPC3, ACTN1, PELI2, DNMT1, ALDH4A1, INHBA, SYTL2, TBL1XR1, FETUB, GRN, NID2, CARD10, PTPRC, NCAM2, PAK6, VPS41, ARSB, MEA1,
RNASE1, DIP2C, AGPS, FEN1, APOA1, NIPSNAP1, ALDH9A1, SYMPK, COL1A1, DIS3, TBXAS1, IARS1, LILRA2, PNMT, CDH6, NKX2-8, NNT, COMP, PPA2, AP2A2, DBT, PRRC2B, CORO1A, GDF2, DHX35,
DIAPH1, LGI2, DOCK4, CIITA, TTPA, TUBA4A, ZNF496, CAPZA1, SEC23B, DOCK9, SNRPB, MED8, ABCA1, PXDN, VAT1L, ECE1, TAF5L, BLTP1, RPS6KA2, PPFIBP1, LAMA4, KTN1, OSBPL5, HNRNPF, PCDHGA5,
ORM1, DERL3, ACTBL2, SPPL2A, RCL1, PCDHGA11, HNRNPH1, NME4, AGER, PDXK, NOS3, CCR10, CHMP5, KIF2A, KRT71, SLC3A2, CHD4, NEGR1, DRG1, PAFAH1B1, DDX21, SYNGAP1, TXNDC12, NUP205, CDC5L,
KY, CTNND1, COLEC11, SPON1, IKBKB, POGZ, HEXA, DOT1L, CSNK1A1, PGLS, DAB2, ANKFY1, CASP14, HAL, GAN, CST7, PNLIP, RPL7, MMP28, AP4E1, KANK1, EIF5B, PURA, CRIP1, KRT5,
LAT, UBE2D2, UNC5C, CFHR5, HNRNPD, ATP7A, ESAM, SARDH, PROZ, LOXL3, WDR18, MAPK8IP1, SCN8A, RAP1B, ARHGAP5, WDR46, NECTIN2, NSA2, CSMD2, FUCA1, USP10, GRAP, RPL3, CHD6, TPTE,
CAPZA2, POLR2D, KIAA0232, INHBC, PPP1CA, KRT3, CDH26, IL16, KRT81, KLHL27, KCNA4, KIF14, IDH3A, TNKS2, TREML1, HNRNPL, PENK, LAP3, CCT6A, GUCY2F, PRR4, NEIL1, MAP3K6, BHMT, SREBF2,
FAM9B, F11, ESCO1, MDN1, RUVBL1, GPNMB, KIFAP3, PRIM2, SCAF8, SGMS1, SNRNP70, KLHL8, RAB14, DYNC1H1, SET, SPTBN4, NEK4, RTN1, FCN3, ADGRG4, CD22, PTPRS, RET, FLNC, SHBG,
HLA-A, STK17B, PC, WASHC5, EXTL2, SERPIND1, DGKZ, OAZ1, GMFG, TMEM115, GZMM, CD99, BPTF, PDE4B, SCG3, CAPN1, SNRPA1, ZNF780A, SLC25A11, DLGAP5, SBSN, SEMG1, DUSP3, COPG2, TUBB8,
LGALS7, BAMBI, NCOA3, MYO6, VPS26C, SELPLG, MAP4K2, ARF3, SDS, RANBP1, SP110, TMEM94, MYO1F, RHOF, DSC1, IDH1, COPB1, ENTPD5, LSM3, PSMD5, MYD88, SORL1, SEMA6D, IPO7, TRIM28,
SPCS2, TRIM25, NPPB, SPP1, DIDO1, FURIN, METAP2, AQR, KCNQ2, PRSS21, CD68, CHI3L1, MAT2A, OTC, LGALS7B, COL5A2, GAP43, EIF4ENIF1, AK3, CCT8, COL4A4, SF3B5, SLC25A6, CALCB, HOXA4,
PTPN6, RASSF8, CCT4, SEPTIN11, SRRM1, PEBP1, BACH2, CNP, CDC45, SPINT1, GLUD1, RPS2, CAMK2G, CDC42EP1, TEP1, ACAP1, PRTN3, B3GALNT1, CAMK1G, HMGCS2, SF3B6, THRAP3, NPC2, CROT, VIL1,
LYVE1, DLG3, NIBAN2, APOE, BMP1, MYO9B, TGIF2, PAK1, REST, NDN, ADSS2, MINPP1, SFSWAP, DDAH2, FLOT1, HOXA9, ACLY, EIF4E, COPG1, GMFB, ADGRL3, USP16, CFL2, GOLGA4, KRT8,
ALB, ACTC1, TGOLN2, KIF13B, SURF6, ZNF197, FCGR3B, AKTIP, LAMA1, LASP1, CNN2, PGM1, PTGR1, TNXB, CACNA2D1, ITGA5, MSX2, S100A12, MSL3, GSR, C1QL1, FBXO40, TGFBR2, RAB5C, ADD1,
MYH1, CTSC, TAB1, CCL16, ZNF483, USP25, VILL, HYAL1, CIRBP, HNRNPA2B1, ARPC1A, ACTR3, CPB2, RSRC1, SIM1, NRIP1, LGALSL, MCCC1, FH, POLR2L, SCP2, SELENOF, PDIA6, CCNB1, TRAPPC4,
GMEB1, TARDBP, DTNA, BOK, IRS1, CDHR5, ASPN, BTF3, SLC34A1, VPS4B, TSG101, SERPINA3, GULP1, PCSK5, SERPINB6, ATOH1, NID1, MYO3A, VAV1, CRYBA1, HPRT1, FBXW12, ROBO2, IVL, PDGFRA,
SEPTIN7, DNTT, ZMYND15, DDX41, ARSK, GATAD2A, SNX4, EIF3G, ANXA1, LCAT, RYR1, VPS26A, SYTL5, SLCO1B1, MAT1A, FBLN2, SLC1A5, RPL23A, MERTK, AHSA1, AP1S1, GSTM1, ZFYVE28, ASPM, CAST,
IGFBP2, F2RL3, RGS12, ZDHHC5, ATP13A2, TEK, GKN1, THBS1, USP19, NTRK3, BLOC1S4, SF3B1, VPS39, HMGB3, CABLES1, BIN3, DUSP6, NAB2, H2BC4, CGA, DLC1, TNFRSF19, KHSRP, NPPA, ADGRG3,
ADH1B, KIF5B, PRELP, GCSH, IL5RA, MBL2, GAL, NRP1, ACAT1, GLIPR2, AGO2, SLC8A2, SLC4A11, ACTR1A, ECHDC1, RARA, NUTF2, STIM2, RPS16, SAR1B, TUBG1, TTN, TARS1, MASP1, WDR11,
PYGB, EIF6, C4A, ASPH, GC, FXYD5, CHN1, PIR, CALD1, PRKAR1A, KMT5B, ADAMTS9, UMOD, COL6A1, SMC4, CDK1, KIF5C, SIPA1L2, PAICS, TSLIG3B, CASP3, CDK4, RUFY1, MYO5B, ASGR2,
CHGA, DSG1, IGF2R, GCA, UXT, SERPINB11, PRKAR2A, PEA15, ZNF148, XPO4, SEMA6A, GSTP1, CDAN1, LTBP4, LIMK1, NPRL3, PPP1CB, WDR26, RBM26, DAAM1, DYRK2, FOSL1, LDHAL6A, RPS14, CDK6,
DDX54, DVL1, NLRP14, PCCB, KRT7, CCNG1, PRELID1, JRKL, SEMA3A, CIZ1, SIK1, CLTA, PSMA3, ARHGAP1, LOXL1, ABCA3, MTERF1, FGA, NAE1, PARG, TUBB1, TOP2A, KLF13, CRHBP, THOC1,
NOP2, FNBP1, RPS12, SNX19, RPL31, LAMC1, CTTNBP2, PCBP2, NOP56, NDUFA9, TRIOBP, E2F2, FGFR1, C1QC, ADRA1D, PRAME, CEACAM5, BARD1, ENSA, MAN2A2, GOLM1, PRDM11, KLF8, MANF, HARS1,
PABPC1, AVPR1A, RTN4RL2, VSIG4, GAS2L1, CHAF1B, CRISPLD1, EEA1, AKAP5, COCH, LTF, MKI67, LZTS1, ZYX, CALML3, FLT4, RFC2, ATP6V0D1, SCN5A, PREX2, NR1H3, AMACR, EHBP1, LILRB5, TESK1,
TMOD3, IFITM1, SNRPB2, CRYAA, HPCAL1, PPP1R9A, XIAP, ST14, DIABLO, SHMT2, STIM1, PTMA, TLN2, AHCY, LGALS4, SDCBP, BNC1, RPA2, PHGDH, EPS15, PRRC2A, ANXA13, TNRC6A, SPINK1, WASL,
PSMA8, STK10, F11R, NRG3, OSBPL6, TLR10, MYRF, RLF, ACTN2, SNTB1, SIGLEC14, ANAPC7, POLR1B, RPL17, ORM2, MSN, FCN1, ZMYND10, NAMPT, ERBB3, HNRNPR, TGM1, MAP4K4, PHEX, MYL6,
PHF20, SYN3, RAB11FIP5, CD3G, ATP8A1, TMPO, TGFBI, NEUROG1, PTPN11, ALK, SERPINH1, OLFM2, AMPD3, IL1RAP, EEF2, SPO11, CFAP184, GUCA2B, SRP68, MRPS31, SNRNP200, VCL, LAMB2, CNBP, LRG1,
MUC16, CEP250, PLXNB3, STAG1, RPL14, CNTRL, CCT7, ALDH1A1, ATXN7, ZIC2, AOC3, APBB1, KIF3B, ZSWIM2, PCF11, HNRNPK, DKK3, SOX13, SPRY2, PDCD6IP, DCLK1, WNT7A, DBNL, HBB, NDUFB8,
PKD1, C8G, LTBR, PHB1, PARP14, SMAD6, VAT1, ANGPTL4, APOA4, DIAPH3, TTPAL, FER, PCNT, PSMC4, SLK, PLPP3, DDX1, JCHAIN, DSTN, THBS4, HINT2, TRAP1, PABPN1, CYP2C18, ANGPT1,
CNTNAP2, ACO2, FAM20C, HSPA12B, NHERF1, PCDH1, AP2M1, EPB41L2, ANGPTL8, FAT2, SRC, RPA1, EHHADH, APP, SPINT2, CS, ABITRAM, GNA15, CRYBB1, APOC4, PPP3CA, GSTA1, ABCD4, SKI, PKD2,
IL26, VASP, DBI, TNFRSF11B, MAPK1, GLRX, AP1B1, SLCO3A1, GRAMD1A, HECW2, HSPA5, WDR7, SENP3, ARPC3, EFEMP2, CDK2, AIFM1, NIT2, CACNA1D, KPNA6, NCKAP1L, WNK1, TRABD, LPIN2, TBL1X,
TMBIM6, NUP54, ATP2B3, ZSWIM4, NFE2L3, PPEF1, PI3, LAMB3, CAPN2, PTPRF, IL1B, CTBS, BAZ2A, CTSZ, FABP5, CFH, SRSF7, SERPINB8, ADAM19, ASB17, MSC, RPL18, ALCAM, IDH3B, HLA-C,
PGF, PSMB2, ARPC5, PSMD2, CSE1L, RBL2, BST1, MYH3, NCF2, GRIP2, PTPN4, PCIF1, UBQLN1, SF3B4, ATP5PF, PCLO, RAB3D, PROX1, GPATCH8, RAE1, CEP131, BCAS3, CTBP1, PPP6R2, ITGB4,
FDPS, CPS1, AKR1B1, PRPF8, TP63, RBX1, IL7, CASKIN1, LRRFIP1, PRDX2, FKBP4, ZNF232, RCN3, COG8, PRSS23, CASP2, KLKB1, RBBP4, LDLR, NDUFA11, AXIN2, SRPX, IQGAP3, MTPN, CREBBP,
TCF20, B3GNT2, IDUA, CNTN1, CSAD, YWHAH, AGT, GPC4, CPB1, LRRC8A, OBSCN, CRTAC1, ALDH16A1, C4B, ADAMTS13, GRIA1, MAN1A2, FOXP1, EIF4G1, LBR, PIK3IP1, CALCRL, ARHGAP25, CPSF1, SERBP1,
PCDHB13, CBR1, PLRG1, LEF1, HCFC1, CTSD, MSH6, FBLN5, VWF, TXNL1, MTHFD1, ZNF333, DARS1, FKBP8, FBXW11, YWHAG, AIMP2, ADAM10, HELZ, ADGRG2, RBM15, CPNE1, AURKA, MLH1, KDM4C,
DCDC2, ARHGDIA, RPL15, KRTAP13-2, KRT20, FHL1, ACOT8, LARS2, GAPDH, GNAI3, NUP155, SUGT1, HBD, ANGPTL3, SLC4A1, BCL2, ASPRV1, RAPGEF1, RPS6KA4, ITGA1, SPTBN5, DPYSL2, SPTA1, RANGAP1, COL11A2,
ATXN3, UGGT1, DCAF1, ACTB, NASP, PPFIA4, NOX1, RRM1, SUCLG1, RPS24, IFNA1, CFHR3, C1S, AKR1C4, TRIM11, DDX20, AZU1, LY6D, CRLF3, PAPLN, PPIB, CPN1, IFI16, GPLD1, SRSF11,
TSC2, NLRP10, MANBA, IL18, TUBGCP2, CAVIN2, PACSIN3, KLF7, PCK2, PODXL, HSF1, CCNB2, RIDA, WEE1, INHBE, PHB2, LMNA, CGREF1, MMP3, KDM2A, ENDOG, DCC, PRKCZ, AIP, TCHH,
MPDZ, NOTCH3, FYN, IDH2, SETD2, LCMT2, FANCE, RPS4X, DGKD, EXOC6, HABP2, CTNNB1, MYO5A, DSN1, RPLP2, ITGA8, PRMT5, PBX4, PDE1B, BASP1, DMKN, WNT5A, NMBR, OR51F2, WNK2,
PRG4, RPSA, CELSR3, LUC7L2, AHSG, DFFA, RPS8, MBP, CSRP3, STAU1, CFHR1, MRGBP, RTEL1, WNK4, SERPINB2, TNS1, SF3B3, H2BC13, C4BPB, ATP4A, GGH, SCEL, PRPF6, RFNG, SULT1B1,
RFC4, ZNF479, CUL4B, SMC3, SRSF1, PRSS1, TMSB4X, CFI, RPL7A, H1-0, CPSF4, ASL, PLCD3, GRIN2A, SUPT16H, SGCG, ZNF106, HIF1A, CSTB, RDH12, GAR1, EFS, DGKG, FABP3, TLL1,
FBXO28, FGB, ETS1, POU2AF1, DOCK2, KITLG, LEP, ATP2A3, DST, SLC16A8, TIMP2, PDGFB, CES1, TRAM1, SMO, AOPEP, SPAG9, MORF4L1, RPL11, ADSS1, MTA1, ZFPM1, CCK, IL2RA, CKAP5,
SLC5A6, POR, NOTCH1, EPS15L1, CHD2, MYO1D, HMGA2, COL14A1, ITSN1, SIRPB1, REG3A, CHD7, CA1, EDAR, MYBL1, NCAPD3, MTA3, EHD4, FBXL20, VAPA, POLR3A, VRK3, MCM6, SPTBN2, APEX1,
RPS10, FGF23, GK2, ADAM7, CLIP2, TAP1, MYL6B, PISD, SF1, ITGA2, MRPL49, CITED2, KLHL41, HSF2, PIGR, PARP1, DDX18, CHD9, POTEE, BCHE, CHRD, GCAT, TIMD4, TOP3B, TYMS,
TJP2, L1CAM, AKAP8, CCT5, KRT17, PTPRZ1, SPINK5, CLEC11A, CTDSPL, SNAPC3, KRT27, HNRNPM, MRPL27, CLU, ST13, SPRED2, CTSB, DUSP14, MMP15, B2M, COL3A1, LTB, CDS2, MLEC, SYNE1,
CFP, MAPK7, SHROOM3, PTPRU, RNPEP, ACAA2, TRPM2, PSMC5, RNASE4, FBLN1, PGK1, TBC1D19, SHC3, MTMR1, MAPT, AKR1A1, PSG9, ARG1, FABP4, SERPINB3, DDAH1, LAMA5, EPHB4, DSP, ME1,
SKIC2, TNFRSF8, FBP2, GCC2, AGRN, PTPN5, RARS1, MAG, SDHA, FCGR2A, ABCC4, ROCK2, MYO15A, FTH1, PDE3A, SLC2A5, ZNF207, PROC, MMUT, ZNF512B, RPS9, HDAC1, MYH14, PLIN4, GFAP,
RBMS2, CR2, MIF, DSC2, PRDX1, RBM17, NAGA, IL1A, PIK3R2, PPP1R12B, PIBF1, ERP29, KLK8, EPYC, AKT3, GP1BA, MYOC, TRRAP, ANXA3, RPS6KB1, HMGN5, MED24, NPTXR, WSB1, ICOSLG,
C1QTNF3, PSMB8, ENPP2, EPCAM, GPD2, PLIN1, DLL3, ZFP36L1, NF1, BBC3, RAB21, PRNP, GMCL1, SLC25A27, PARVB, ACP5, NRXN3, KPNB1, EIF3C, TAF9, NUMA1, ERCC6, GUCA2A, ACTR2, SERPINC1,
CORIN, ATP1A1, ADGRB1, TOLLIP, S100A9, EPB41L3, EFNB2, CDHR2, CCT2, SLCO1A2, S100A6, PFAS, CSDE1, MTMR3, CEP70, ECI1, KRT36, HSD17B4, CYP3A4, BBS7, CRP, TSPOAP1, ABCC8, LRP1, SLC6A2,
DNM3, CFTR, FPGT, RELCH, GNA13, GBP4, VAV2, KHK, LIMD1, GPD1, ARHGEF1, SLC2A1, LSAMP, TOX4, ADAMTS2, EIF2B5, TUBA1C, GGCT, PIK3C2B, SERPINF2, VDAC3, TP73, CNN3, CDC42, MIPOL1,
CACYBP, GSN, ICAM3, NOS1, NHS, NFX1, ROBO3, GAA, MVD, TCOF1, MTOR, PDP1, APOC1, INPP5D, BLMH, PCDHGB3, SIAH2, H2BC10, CHI3L2, IL2, CTSW, ADH5, DIAPH2, SEPTIN2, ATP6V1A,
SF3A2, DNAH6, DCN, ENG, CNTN3, APLP2, CDC20, ERCC5, ITIH4, DMGDH, EPHA4, P4HA1, AGXT, LNX1, VPS35, TUFM, KRT35, PCDH7, KRT16, BRCA1, B4GAT1, CAMK1D, PHTF1, CAMK2B, HGS,
NOP14, SETD7, ABAT, PTK2B, CPT2, FAH, PDLIM1, ZNF224, CDH17, DBN1, SLC26A1, PLCE1, KIF1B, RPN1, DSG2, CPNE5, TNFAIP2, ACSL5, TSC1, AKAP13, ZNF292, LAMP2, TREML2, CYP1A1, PRKCA,
DTNB, DSG3, ZNF45, ATP5F1B, YBX1, NLRP1, CLINT1, ADAMTS8, TEF, TXNRD1, SUN2, USP29, MORF4L2, CD81, NCK2, MAPRE2, SNX18, FGG, POLR1A, RPL22, BCL11B, DDX42, HSPA1L, KRT73, CAPNS1,
MANSC1, NTM, ADH1C, PIP4K2A, FGR, RPN2, PADI4, PEX10, H2AZ1, XPO1, PIK3C2G, LGALS1, CAND1, SYCP1, CDKL5, TNF, VSTM2A, OR8J1, RBM39, SMARCC1, SATB1, SI, MET, PTK7, FERMT3,
NFE2L1, PSMB3, ABCA12, PPARG, DNAI1, PON1, GUCY1A1, EEF1A2, EIF4A1, RLN1, HLA-E, FBXO11, SEMA3F, DMD, DNAJC2, ROBO4, ADGRB3, TUBB4B, STON2, NCF4, PSMB7, TPD52L1, STX1A, TNNI3, RNGTT,
RACK1, GRAP2, DDX39B, C17orf75, FABP2, ESYT2, CYP2C19, TMPRSS13, RANBP2, ACADS, SACS, MYLK2, IGF1R, RBMX, ADAM9, NQO2, KCNF1, SLC12A7, SYNE2, KSR2, UPF2, C9, APOM, EPB42, ERBB2,
PAPPA, HDGF, AKAP10, GPX4, PCDHA9, RAB7A, C1QA, PLS3, EIF4G3, BCL11A, RPS20, HGD, SNTB2, TOP2B, RORA, LDHA, RAPGEF5, ITGB5, GUSB, KRT15, NR0B1, KPNA2, GBE1, SERPINA11, UTRN,
PTPRK, CALML5, HRNR, MCM8, SCN3A, PRDX5, CLCN2, THBS2, LIG1, UAP1, CLPB, CHTOP, TESK2, PSMD9, FOXD4L1, DCTN1, ADA2, RPTOR, NELL2, TUBB3, HBA2, TNFRSF1A, SLC30A4, LCT, IHH,
FGF20, IL10RB, STXBP2, IL1RAPL1, A2M, NNMT, CYP2C8, EIF2S1, HNRNPH3, KRT6C, SIGLEC8, EPS8, ENPEP, MMP7, NARS1, P4HB, PALS1, PCDH12, PLAA, POLD2, DNMT3A, ODC1, PTPRD, NCAPD2, MYH9,
COG5, AK2, SLC52A3, ITPR2, SYTL1, SCGN, TTR, ABCB7, EPHX2, TGM7, RPL18A, ITGB7, HIPK1, APOF, ADAMTS7, COL4A3, PTPRG, LRP1B, CFB, CACNA1G, MAP4, MTM1, DGKB, TRIP10, PPP1CC,
CXCL8, H2BC8, DONSON, EIF3B, AKAP11, CYCS, RAG1, FLG2, PDCD6, PDGFRB, TXNDC5, SEPHS1, PSMA6, CHKB, ICAM5, KRT4, CTBP2, FASN, HPS5, SERPINA6, H2BC6, ADH1A, ARPC1B, PRX, FEZ2,
AXL, NEIL3, RBM45, ACTL6A, ARHGAP45, GGT1, GRK1, PRSS3, NRDC, SFPQ, BRSK1, CDC7, CCNT1, KIRREL3, HERC4, CA3, IMPDH2, ETFDH, SALL3, LSM2, RBM25, ANXA11, COL15A1, C8B, NF2,
CLTCL1, FGD3, RAB1A, NENF, REG1A, TAF15, HNRNPC, KRT72, RPL13A, SRP54, EHMT1, ACTN3, CSK, FBXO3, PARK7, MEP1A, CKMT2, LAMB1, HK2, GP5, FAM3C, NBEA, PCDHGA12, DRC4, CFHR2,
MAN2A1, RAD18, TMSB10, UCHL5, RAB37, BPIFB3, WRN, GIT1, PCDHGA2, PRPH2, ID1, BLOC1S5, RBP5, EMILIN2, CSTF2, STXBP3, HES1, DDB1, MTA2, MLXIPL, FAM50B, SLC25A13, BAG2, MYH7, PRDX6,
RHPN1, SEMA4D, NUCB2, ZNF184, PSME1, PRKX, PPP3CC, AVIL, HPCA, FOXI1, LECT2, SLC6A9, RETN, BRPF3, USP49, OIT3, GOLGA1, CD244, CD14, OSBPL3, PRSS2, NUP98, RPL19, GMPR2, UGDH,
F13B, APOL1, PLA2G12B, YWHAE, ANGPTL6, CEL, MELK, TOR1AIP1, APOA5, COL8A1, IST1, SLC9A8, KIF2C, PSMD1, KRT24, ZNF462, INSIG1, RAMP2, DAP3, SON, TC2N, ZDHHC15, F13A1, NUP88, C5,
NACA, PSMA2, PSMB5, METTL1, HNRNPU, IGHG4, EMSY, ANXA5, PKHD1, CPSF6, DOK7, NCAN, CTDSP1, IQGAP1, ATP11C, CYTL1, ALDH2, TBCC, ABHD14B, ITGA6, CACNA1I, VGF, PGLYRP1, DNAAF5, AMBP,
HEATR3, WDR1, MFAP4, TFPI, PLEC, TNFSF9, NRCAM, TCF3, USP42, COL17A1, ZHX2, NCAM1, YARS1, TPTE2, ABCB10, LRBA, ITGB6, LBP, SFN, TPM1, ILF2, PRSS12, BCAN, ADAMTSL2, NRP2,
DNM1, RPL10A, PSMB9, LNX2, ACIN1, PKM, STAB2, INSR, CETP, PLG, TMPRSS4, JUP, MCM2, HPD, MYO1A, IGFBP3, ARX, ZMYM3, PDLIM5, KCNQ1, ZMYND11, PROKR2, PLTP, DDX46, SMC1A,
PGK2, PCDHB2, PIGH, OGG1, PAK2, C1RL, MEGF8, METTL3, ZNF185, SCGB1A1, PTX3, RTN4, B4GALT1, PCOLCE, LPL, SCN7A, OPA1, PCDH15, HNRNPA3, RAD54B, MCM5, ITGB3, APOL5, IL4, NME1,
CMPK1, IDE, SMG7, GCGR, RPL24, TEX264, CTSL, RYR2, VPS13B, ATP5F1C, VAX2, TIMP4, ALDOC, JTB, EEF1B2, RGS7, ZAP70, BRWD1, KRT80, MTAP, GM2A, PPP1R14B, UQCC1, MARCO, BCAM,
TUBB4A, MAP1A, ANPEP, SRSF2, ERGIC2, OLFM1, EGF, SCGB3A1, MYH6, CNMD, TRPC6, STXBP1, PSMC3, FRK, AK1, TNFRSF21, JAK2, LYPLA1, CLEC3B, CPN2, GDF10, CHD3, KLK11, LTBP2, ARAF,
CEMIP, H2AX, CNTN4, ALDOB, TMPRSS6, BPIFB1, RRM2, MYL4, IREB2, CDC14A, NEK9, HGFAC, AKAP9, ABCF1, GNAI1, SCN10A, LARS1, PRKD1, NIN, LRP2, TKT, SHMT1, MSH2, CEP350, ACAA1,
EDN1, UBA1, ITGB1, DNAH7, OPCML, UBXN6, PAK5, CKM, C6, BCKDHA, IGFBP1, CYP2B6, DSC3, GCLC, NAA35, HSPD1, MRE11, TALDO1, SLITRK1, MYL1, MAD2L1, BAZ1B, G3BP1, CCN2, FGL2,
CDKN2C, MYT1, TAPBP, PNP, GDI1, MX2, PCDHB7, RGL2, HSPA4L, MPO, ARHGEF4, PTBP2, NDRG1, DDOST, SNX27, ANXA2, AFM, SLA2, SNTG1, SMG6, IRS2, TNFRSF1B, RAB1B, ARCN1, HSPA9,
KRT10, METAP1, PPP1R13B, ENO3, AUTS2, DES, SLC16A6, SNX6, HTRA2, DHTKD1, TPM4, PLOD1, FUS, MGAT1, ELOC, CAMK2D, USP14, RARRES2, MTCL1, ELANE, CAB39L, AGRP, SNX3, DNM2, DISC1,
SAR1A, PARP12, AURKB, PGBD2, KCNJ3, OLA1, AZGP1, PIP, CD36, SLPI, RPS27, PI16, ANK2, CD300A, CAMP, DDX3Y, BSN, IGFBP7, TRAPPC12, LGI3, PIK3CB, PLA2G7, YARS2, NFKB1, CST6,
STARD13, TENT4B, DCHS1, SERPINE1, EEF1G, ABCC6, FKBP5, UBQLN2, CCT3, ANKRD17, NUP93, SLC9A2, ACTA2, OPHN1, MRPL19, CMA1, WDSUB1, WARS1, ATXN2L, H2BC7, ERCC4, RO60, SREBF1, ELAC2, PZP,
COL19A1, SORBS3, DNPEP, MYO9A, MYOCD, TF, GALNT2, RRP1B, PTK2, PGD, MTSS1, FAP, IPO11, EFTUD2, KCNJ10, MAPRE1, NAT10, IGFBP6, CCL15, RUVBL2, DERL1, CCL23, GBP1, CRB1, COLEC10,
H6PD, MARCKS, LMOD1, BLM, CCBE1, PPIF, SAFB, KIF21B, PLD1, PLIN3, MYH11, ITIH2, SSR4, JUND, RB1, EIF2A, EFNB1, SLC5A1, HSP90B1, RGS3, TRIM24, NIPBL, ROM1, MYH8, HERPUD1,
DDT, CTSK, NPEPPS, DNAH3, LSG1, RPL12, GIT2, TIMM44, ECM1, NSFL1C, TRMT2A, PTBP1, TRO, NEO1, SCG2, RECQL5, RGS2, APAF1, XPC, IGF1, TYRO3, CAP1, NDUFS7, HTT, CD59,
RAN, KMT2A, SPARC, KIT, ZHX3, TPP2, SOD1, H1-2, ADIPOQ, OSMR, FBP1, MTFR2, FAM120A, MMP13, SERPINE2, HBA1, CHP1, PIGT, PLEK, F9, NOLC1, SHANK1, ANP32A, TFF1, DNAH8,
GLUL, HEXB, DPP4, ATP6V0C, ABCC2, GDF15, EIF3J, DHX15, TFIP11, SF3B2, CD63, ERO1A, CBLN4, GOLGB1, CD46, HSPG2, ATP6V0A2, TPD52L2, ZW10, ENO1, BDNF, RAI1, ILF3, TRIP12, COPA,
SF3A3, PIGS, DNA2, FTL, DYNLRB1, SAMHD1, PCDH8, NSD1, EIF3D, BAIAP2, YLPM1, IGFALS, PPP1R14A, TBX3, MUC5B, LCP1, AAMP, ARFGAP1, APEH, IL33R, EXT2, SRP14, DMTN, F7, UROD,
HLA-F, MDH2, RXRG, EHD3, VNN1, ADGRF3, CYTH1, RASGRP2, NPHS1, ATP5F1A, POSTN, ASCC1, PEPD, CX3CL1, BMP3, HK1, MRPL47, GP6, F8, RELN, HK3, GTF2F1, EHMT2, PPIG, CDKN2A,
ITPRID2, HNRNPA1, CRYL1, HSPA8, RASSF7, ITIH3, HNRNPAB, SMTN, UBE2N, PPP2R5B, SEPTIN6, RARG, PTGES3, IGHG1, PREP, CDH1, KLHL5, MAK, SULF2, PRPF19, SARNP, PTPRB, PF4, AFG3L2, PPBP,
LMNB1, VARS1, PLCD1, UPF1, NUAK1, PYGM, RYR3, TTC3, DLEC1, IQGAP2, KRT76, ACP3, WNT9A, CCS, SLC6A8, DRG2, HIPK2, TFF3, AKAP7, MTMR6, CTSH, OTOF, SCAND1, TTK, GHRL,
IGHM, USP48, DDX24, PROS1, GNB1, ATAD2B, PEBP4, CPNE6, SLC22A11, CYB5B, SIN3A, COL12A1, SORCS2, KCNK3, ZNF445, FER1L6, SELP, CAVIN1, MCM7, SUMF2, GPA33, EIF4A3, BTAF1, AARS1, STBD1,
SART3, RECK, RPL8, LIFR, UBR2, CHN2, APOC2, CLIC3, SHOC2, MAPK4, ETFA, S100A14, CDH13, NPY, NDUFV3, HDAC9, DHPS, LTA4H, ZC3HAV1, SERPINA7, TWF2, DOCK1, GABBR1, MAP3K8, LAMTOR5,
FUBP1, RECQL, EPB41, STAG2, HSP90AA1, SEMA4G, ASIC2, APOA2, CSNK1D, EXOC4, CHD8, ATP8B4, DHX38, MMRN1, DBH, VIM, MEAK7, DPF2, CNOT8, ACSL4, ATP2A1, MRPL40, PSMA7, RAD23B, LPP,
ATP5PO, HMGB2, MYL12B, GADD45G, EPHA1, LIG3, STOM, JAG1, SERPING1, CCL14, RBP4, UNC5D, CANX, SPATA13, VEGFD, REV3L, NRAP, SLC25A3, TCN1, RTF2, MCM3, IRF2BPL, EP400, UBR3, ALDH7A1,
PLXNB1, CNDP2, RPS5, MCAM, MNX1, PTPRA, DPP8, CLPS, GALNT1, ATN1, ENDOD1, BCLAF1, SUMO3, PPIA, HELZ2, CNTFR, APOC3, KRT9, RELB, ABCA2, SPARCL1, RPS19, C8A, RCC1, NEDD9,
IPO5, EIF2S3, TIAM1, KDR, CRKL, STIP1, RPL5, SERPINB5, PSAP, KBTBD11, PLXNA3, MAP2K4, CXCL10, CLSTN1, EPN1, PKP3, COPB2, TNNC1, NEDD8, CYB5A, OGDH, LAMC2, LAMC3, CCNT2, HLA-DRA,
PSMD8, OGN, ADM, TRDN, ACY1, MPST, SACK1C, CNOT1, SENP2, SSTR5, IRAK3, ZNF343, SPAST, CLTC, PLAT, MMP2, USP15, CYP3A43, PDPK1, LAMA2, HLA-DOA, SPR, SLC16A2, SUB1, NR3C1,
SULT1C2, RBM19, GPX1, MYL3, NLRP6, CDK5, SALL1, PAXBP1, SPON2, S100A11, MYOF, PLXNB2, SERPINA4, CUL1, CXCL3, CD109, PLAU, PRAMEF12, HGF, SORD, EWSR1, NLRC4, UBE2G2, CDV3, MED1,
OAF, SLC1A4, USP1, PKN2, CTSF, LACRT, XRCC6, IL6ST, H1-5, CTSG, STAT3, SLC6A5, EYA2, CXCL5, RBM8A, USP11, PCMT1, S100A4, VCAM1, EMG1, AGL, TIMP1, ICAM1, LSM8, FIS1,
DPM1, HDLBP, TDRD6, SLC4A9, PTPN22, KRT33B, PPM1D, EPHB2, SNRPC, OSBPL9, F2, OR12D2, IFI27, DHX8, CARD6, ZNF566, C7, S100P, KRT82, BLVRA, MYH2, OXT, EIF4A2, GPATCH2, MOB1A,
CNPY2, RUNX1, SELENON, THBS3, IL1RN, CDH12, IL18R1, CCNO, TPT1, DNM1L, OR51E2, FKBP3, E2F1, HIBADH, UBE2L3, GRIN1, HTR1E, MEGF9, LCN1, SEMG2, BPIFB2, PON3, HCLS1, TNC, CDC25B,
FGFBP2, PPIL1, VTN, ANXA6, TYMP, PSMD14, CCL18, GPR50, DDX6, SNX14, GGPS1, OR9Q1, ATIC, HMBS, FOLH1, QPCT, VPS45, RBBP8, ATP2A2, ADGRG6, KAT8, ZFHX3, ARHGDIB, GPX3, OFD1,
WDR3, DDX25, CPSF2, CXCL1, PTGIS, LGALS3, AMY2B, SPTB, SETX, TSN, PTGDS, LOX, FAF1, HSF4, LIPG, CBS, GAPDHS, PRPF4, MRPS17, ME2, GSPT1, NIF3L1, ABLIM3, GRM1, TUBB,
ICAM2, DPYSL4, E2F6, ALPG, CLCN6, NEUROG3, U2AF2, NUMBL, CENPF, MFAP5, IGLL1, PARD6A, CDK5RAP2, ZNF227, SART1, UBTF, BIRC3, CCP110, C3, ARHGAP6, F5, DGKQ, MAP2, APOL4, TNFSF13,
GDA, VEGFA, EXOSC4, ESD, SCML2, APOL2, CD163, ALPP, MTCL2, INTS11, CORO1C, CDC27, MAP3K3, UBE2I, UNC13D, PPFIBP2, SBDS, ATP6AP1, NDUFS3, RNASE2, PDCD5, GALC, IL13, CGN, ERP44,
MIPEP, NRG1, LDHB, IGF2, CENPE, SLC5A5, PAPOLB, OAS2, MYO18A, PRKCQ, RAB39B, CSNK2B, NEFM, ACSL1, SNRPF, KCNN2, LAD1, RPIA, CACNB4, OSM, FOXC1, AP3D1, NECTIN1, TNFRSF10B, APOD,
RFC1, NTRK2, SOD2, PNPLA3, DEK, PA2G4, FBXO33, URB2, CNTN5, FN1, SERPINB1, WFS1, HLA-DRB1, EGR1, IFNG, ERAP1, APMAP, ERC2, ARPC4, IL32, NAGPA, GSS, MATN4, SLC14A2, CD27,
DDX50, FN3KRP, LIF, STATH, BRPF1, NFASC, CNGB1, CNTN2, PKLR, DNTTIP1, TGFA, MCFD2, TBC1D14, KRT1, ADAM28, CDC25A, CEP57, ARF4, COG2, TFRC, ZNF507, EPHA7, CMAS, CAPG, TPM2,
ACAT2, PPID, RASA4, FKBP1A, AFDN, CUX2, PRDM15, ATF6, EIF2S2, NUDT5, HSPB1, SARS1, NEB, CA2, DDX19B, TRIP11, DEFA1, TLK2, HDAC7, GOT1, ITIH1, SERPINB4, GRHPR, NDUFC2, CCDC9,
YES1, TGM3, KRT78, GPANK1, AMT, TRPM7, FZD8, SOS1, RPS13, MAP3K5, REC8, PFDN2, CCN3, CYC1, DUSP4, ASTN1, ZNF236, EGLN1, KRT84, NOMO1, PTPA, KRT34, FBN2, ITGB2, LMNB2,
MMP1, STX6, F10, ATP1A2, SH3BGRL3, KYNU, ITGA2B, CNDP1, ELN, SPIN1, PGGT1B, PIPOX, PRP4K, SCAF4, ROCK1, NDUFS6, HSDL2, ETV3, GANAB, PPP2R1A, CTNNA2, HAGH, RRN3, HMGXB3, MME,
PPAN, SSRP1, FUCA2, C1QTNF7, DMAP1, PFDN6, GPI, IMP3, ZBTB25, POLD1, MAN1B1, EZR, TMED2, TDRKH, NT5C1B, IL4R, TAGLN2, RNF216, NGF, SRGN, SNRPN, ABCB1, DNAH5, LTBP1, YWHAQ,
KRT13, CXCL9, GALK1, SNRPD1, EEF1A1, PML, ATF6B, ANGEL2, OTUB1, ENO2, PIN4, ME3, CHFR, H2AC1, FLT1, PCDH9, FBL, THAP2, CD33, HMGB1, MYLIP, FLG, TRPC4, PRKCB, FN3K,
LRRC15, CSTA, CDH2, CEACAM1, KIF11, ACTA1, S100A8, HSP90AB1, RPL13, MZF1, ITGA4, KDM4B, TFR2, SH3BP5, IGDCC4, CSF1R, SUZ12, ZBTB21, GNB5, AFF2, MYO10, RPS3, AGAP1, CSF2RB, KIF3C,
SOS2, ZG16B, RCVRN, KNTC1, VTA1, PCCA, DPEP2, SEC31A, HSD17B2, SYNCRIP, TLN1, GMPR, ALDH18A1, MAGEC1, DCXR, MRC1, GART, GNB3, ALDOA, NOP9, TREM1, LDB3, COL9A2, ACOT2, PRMT1,
UCHL1, PRL, AUH, ANG, IGFBP4, CORO2B, PARD3B, MYBBP1A, IRF8, SIRPA, URB1, KCTD4, LIMS1, ADCY3, ANO1, SFTPB, PTH, GRB2, SELE, TMF1, ADARB1, CD44, CALR3, BIN2, IL17A,
GHDC, CPA3, TRIM21, LEAP2, MSH5, ITLN1, ANGPT2, MSR1, DGCR8, MYOG, PDIA4, FXR1, RPP30, IFNAR1, SNRPD3, GOT2, GTF2B, YWHAB, FKBP9, OMG, RPS11, DAZAP1, KRT12, BAG3, RPS18,
RNASEL, MYH10, CCL5, DENR, DPYSL5, SLURP1, RRP7A, ATP11A, COX6B1, LUM, SLC26A6, DDX17, IGHA2, RHOG, SEMA6B, GSTK1, MYH4, SERPINF1, METTL2A, TRAF2, NUP50, TRAF4, POLR2B, STK17A, PRCP,
COL5A1, CLMN, A1BG, ATRN, CEP162, NAP1L1, LUC7L3, PRG2, STRN3, LEPR, COTL1, POP1, TGFBR3, BLVRB, RRBP1, ANTXR2, GLB1, SMAD2, MATR3, SERINC1, MAP4K3, SP2, UROC1, LRP6, GATAD2B,
PLXND1, MCF2, NUP133, NRDE2, PAPOLA, ADCY4, ANTXR1, MDH1, GIP, SLC25A22, EEF1D, PFKFB3, MRPS2, SYN1, CPA4, PRCC, THAP12, SUCLG2, RPLP0, SLC25A17, EMILIN1, PVR, IGF2BP2, SLC9A7, ADIRF,
GEMIN4, FABP1, DPP7, HOXB3, ILK, ACACB, ACTG1, HRG, ANP32B, CEP135, SLC1A3, EPRS1, SMARCA2, F12, KRT38, LEMD3, SAMD9, PDLIM3, ALDH1L1, PITPNM2, CASS4, DPP3, PSMB4, CAB39, JARID2,
CRNKL1, ATP6V1E1, PNO1, ZNF33A, PLCB1, RGS9, CLTB, DDHD1, MAP1B, KIFC1, CHEK1, HCN3, DECR1, ADAR, SPTLC2, COL4A2, PNPLA4, CAD, TGM4, RNF6, RBCK1, GBF1, S100A7, FSTL1, ZRANB2,
ICMT, ITGA10, JPT1, JAK1, PTPRJ, FCN2, SERPINB12, DOCK10, COL6A2, HBG2, HTRA1, RBL1, VRK1, YY1, SEC14L1, TRPM6, EZH2, PSMB1, TAF1L, IGFBP5, PLCG2, ATP6V1G1, USP37, ANK1, ADAM30
